GO term: regulation of MAP kinase activity
Species: Rattus norvegicus
Database: Gene Ontology annotations
Description: Any process that modulates the frequency, rate or extent of MAP kinase activity.
Identifier: GO:0043405
Synonyms: Regulation of MAPK activity; regulation of mitogen activated protein kinase activity; regulation of mitogen-activated protein kinase activity
Parent terms: is a regulation of protein serine/threonine kinase activity
Child terms with annotated genes: positive regulation of MAP kinase activity (7); negative regulation of MAP kinase activity (6); regulation of JUN kinase activity (5)
Aspect: biological process
Evidence codes: ISS sequence or structural similarity

Genes annotated directly (2):
- Trib3 (tribbles pseudokinase 3): involved in, ISS
- Cdk12 (cyclin-dependent kinase 12): involved in, ISS

Further genes annotated to more specific terms (13):
Dnaja1 Lyn Pdcd10 Ceacam1 Pdgfrb Mapk8ip1 Akap13 Fgd4 Map3k7 Pdcd4 Cdk5rap3 Pdgfb Rgs14
